# LINC02824

Organism: Homo sapiens
Source: Enrichr library lncHUB lncRNA Co-Expression
Set type: genes whose expression correlates most with the named gene across public RNA-seq samples
Resource: https://amp.pharm.mssm.edu/lnchub/

Genes (100):
MGA, ARID2, MYOCOS, SPDYE6, RPAP2, ANKRD36C, GIT2, ZNF81, HMBOX1, ANKRD44, GPR21, DIP2C-AS1, POU5F2, TAS2R31, ANKRD36B, MAP3K2, ANKAR, OR13H1, VPS13C, PPIP5K2, PRSS48, SLC60A2, AGO3, XRN1, PTAR1,
IL5, SLFNL1, CLDN20, GCNT7, BIRC6, CFLAR, TAS2R50, OR51I2, TNRC6B, BDP1, VPS13A, KATNBL1, C6orf163, NUTM2G, GPR52, TAS2R8, RFX7, CCDC141, OCLM, INO80D, OTUD3, LNPEP, TAS2R43, MBD5, SIGLECL1,
CD226, ZNF611, SPDYE5, EBLN2, RBM15, ANKRD61, ATM, KCNC4, BCAT1, TAS2R3, ETDC, KMT2A, SUN3, SLFN12L, ZNF267, SPDYE16, SPDYE2B, ZNF451, ANKRD36, RC3H1, HELZ, SPDYE1, DGKH, SPDYE21, ZC3HAV1L,
ZNF460, TAS2R13, SMG1, OR52W1, RAPGEF6, PBOV1, SPDYE2, ATXN1, VPS13B, PDK1, OTULIN, C11orf65, KRTAP21-3, PATL2, TTC9, OR2D2, TAS2R4, SPATA31G1, OR2AG1, LCOR, SHPRH, UBR4, BTN3A1, KIAA0825, TAS2R30
